# chromosome organization involved in meiotic cell cycle

Organism: Caenorhabditis elegans
Source: Gene Ontology annotations
Aspect: biological process
Evidence codes: IBA biological aspect of ancestor; IMP mutant phenotype

A process of chromosome organization that is involved in a meiotic cell cycle.

Genes annotated directly (4):
- scc-2 (Nipped-B-like protein scc-2): involved in, IMP PMID:21856158
- mrg-1 (Mortality factor related protein 1): involved in, IMP PMID:22172672
- rad-50 (DNA repair protein rad-50;Zinc-hook domain-containing protein): involved in, IBA
- rad-51 (DNA repair protein RAD51 homolog): involved in, IBA

Further genes annotated to more specific terms (38):
capg-1, cul-2, cyb-3, dpy-26, dpy-28, elc-1, fcd-2, gskl-1, hcp-6, him-14, him-3, him-6, htp-1, htp-2, htp-3, kle-2, klp-19, lis-1, msh-5, nmad-1, pph-4.1, R06C7.2, rbx-1, rec-8, rmh-1,
rmif-2, scc-1, spd-3, syp-2, syp-3, syp-4, syp-5, top-3A, zhp-1, zhp-2, zhp-3, zhp-4, zyg-11

Identifier: GO:0070192
Synonyms: chromosome organisation involved in meiosis; meiotic chromosome organization
Parent terms: is a chromosome organization; is a meiotic cell cycle process
Child terms with annotated genes: homologous chromosome pairing at meiosis (25); synaptonemal complex assembly (5); meiotic chromosome condensation (6); meiotic sister chromatid segregation (9)
